Organism: Rattus norvegicus
Source: Gene Ontology annotations
Aspect: biological process
Evidence codes: IBA biological aspect of ancestor; IDA direct assay; IMP mutant phenotype; ISO sequence orthology

Genes annotated directly (4):
- Npr3 (natriuretic peptide receptor 3): involved in, IMP PMID:12829435
- Sct (secretin): involved in, IDA PMID:11123201; IBA
- Spink1 (serine peptidase inhibitor, Kazal type 1): involved in, IDA PMID:2755938
- Nr1h2 (nuclear receptor subfamily 1, group H, member 2): involved in, ISO

GO term: positive regulation of pancreatic juice secretion
Any process that increases the rate, frequency or extent of pancreatic juice secretion, the regulated release of pancreatic juice by the exocrine pancreas into the upper part of the intestine.
Identifier: GO:0090187
Parent terms: is a positive regulation of secretion; is a positive regulation of digestive system process; is a regulation of pancreatic juice secretion
Regulates: positively regulates pancreatic juice secretion
